protein stabilization
Homo sapiens, Harmonizome dataset GO Biological Process Annotations 2025

Any process involved in maintaining the structure and integrity of a protein and preventing it from degradation or aggregation. (Gene Ontology, GO_0050821)

Link: http://amigo.geneontology.org/amigo/term/GO:0050821
Set type: biological process
Association: gene-biological process associations from curated gene annotations
Measurement: association by literature curation

Genes (213):
PPARGC1A, NAA30, TMC8, PARK7, USP19, PDRG1, ASDURF, SEC16A, PYHIN1, USP9X, COG3, BAG4, WDR81, FLOT2, SMAD7, IGF1, PAQR4, PFN2, USP36, STX12, NAA16, NAPG, GTPBP4, STK24, BAG5,
HYPK, CDC37L1, CCT7, TELO2, C10orf90, TAF9B, TRIM39, GOLGA7, USP27X, PIH1D2, WFS1, GAPDH, TESC, CREB1, STK4, CLU, POLR2E, CCNH, TCP1, CDK7, DVL1, HSPD1, MT3, PHB1, HIP1,
NOP53, BAG3, CTNND1, PTGES3, APOA2, MSX1, MARCHF7, UXT, RPS7, PINK1, TNIP2, USP2, PIH1D1, SEL1L, HIP1R, PRKN, SYVN1, BAG2, FYRD1, DNAAF2, LOC102724652, TMC6, FLOT1, AKT2, EPHA4,
RABL3, PFDN6, HPS4, CRTAP, TAF9, SAV1, PPIB, USP29, CALR, CCT2, UBE2B, MTMR9, RPAP3, FBXW7, PLPP3, RPL23, HSPA1A, TRIM37, STXBP4, WNT10B, SPAG1, PEX6, EFNA1, IFT46, CCT4,
PFN1, HSP90AB1, CHORDC1, HSP90AA1, MCM8, PTEN, ATP1B1, GLMP, PEX19, ZSWIM7, GNAQ, TBL1X, CCT3, PFDN2, LAMP2, SUMO1, NAA15, HSPA1B, RASSF1, DSC3, H1-5, AAK1, DNAJA3, GPIHBP1, RUVBL2,
TAF1, SWSAP1, MDM4, TNS1-AS1, IRGM, TTI1, ZBED3, A1CF, PYURF, COA8, DNAAF10, NLK, RAB21, NCLN, PIK3R1, PIM2, PARVA, RASSF2, CCT8, ANK2, UFL1, USP7, PDCD10, TTI2, RPL11,
PDZD2, PER3, RUVBL1, TMEM88, SOX17, TRIM44, CPNE2, VHL, P3H1, AHSP, GRN, CD74, PHB2, DVL3, USP33, RPL5, PRKRA, HCFC1, MAPK8IP3, MUL1, CRYAB, STUB1, COG7, TSPAN1, URI1,
BAG1, PDCL3, PRKCD, CHEK2, MORC3, ATP1B2, PML, DNLZ, AFM, MTOR, ZNF207, MFSD1, TSC1, COPS3, CREBL2, EP300, WIZ, CDKN2A, TYROBP, FLNA, SAXO1, CDC37, GET1, CCT6A, CCT5,
APOA1, USP13, BAG6, OTUD3, CEP63, CSNK2A2, RTN4, ATP1B3, LAMP1, SOX4, DSG1, CAMLG, GBA3
